positive regulation of lamellipodium assembly
Xenopus tropicalis, Gene Ontology annotations

Any process that increases the rate, frequency or extent of the formation of a lamellipodium, a thin sheetlike extension of the surface of a migrating cell.

Identifier: GO:0010592
Parent terms: is a regulation of lamellipodium assembly; is a positive regulation of plasma membrane bounded cell projection assembly; is a positive regulation of lamellipodium organization
Regulates: positively regulates lamellipodium assembly
Aspect: biological process
Evidence codes: IBA biological aspect of ancestor

Genes annotated directly (2):
- rac2 (Rac family small GTPase 2): involved in, IBA
- akirin1 (akirin 1): involved in, IBA
